Formation of Senescence-Associated Heterochromatin Foci (SAHF)
Homo sapiens, Harmonizome dataset Reactome Pathways 2014

Link: http://www.reactome.org/PathwayBrowser/#/R-HSA-2559584
Set type: pathway

Genes (17):
- ASF1A (anti-silencing function 1A histone chaperone)
- CABIN1 (calcineurin binding protein 1)
- CDKN1A (cyclin dependent kinase inhibitor 1A)
- EP400 (E1A binding protein p400)
- H1-0 (H1.0 linker histone)
- H1-1 (H1.1 linker histone, cluster member)
- H1-2 (H1.2 linker histone, cluster member)
- H1-3 (H1.3 linker histone, cluster member)
- H1-4 (H1.4 linker histone, cluster member)
- H1-5 (H1.5 linker histone, cluster member)
- HIRA (histone cell cycle regulator)
- HMGA1 (high mobility group AT-hook 1)
- HMGA2 (high mobility group AT-hook 2)
- LMNB1 (lamin B1)
- RB1 (RB transcriptional corepressor 1)
- TP53 (tumor protein p53)
- UBN1 (ubinuclein 1)
